Transcription factor: ZNF189 (zinc finger protein 189)
Species: Homo sapiens
Database: ChEA3 tissue library, upper GI
Content: genes co-expressed with the factor in samples of this tissue

Co-expressed genes (300):
EFHC2, RP1-182O16.1, KB-1683C8.1, RP11-775J23.2, AC009965.1, RPL35P3, SPDYE20P, AP000620.1, RP5-1136G2.1, SIX4, RP11-136C24.1, RPL9P5, CTC-325H20.7, SNRPGP8, IPO7P2, RPL34P21, BANK1, RP11-548K12.1, RP11-269G24.8, TTC41P, RP11-467M13.3, HMGN1P3, RP5-1092L12.2, RP11-149F8.3, RP11-442P12.2,
EIF4EP5, ARL6IP1P2, RP11-324F21.1, RP11-715L17.1, PRR32, SMG7, RP11-467H10.1, LARP1BP1, PRKCQ, AC004985.12, IBSP, ETAA1, DIO3, CTD-2262B20.1, DHX40P1, APLP2, IARS1, RANBP2, PDCD6IP, TOR1AIP1, CFAP77, ASPRV1, PCDH20, PTCD3, ARHGAP42,
GRAPL, GABRG2, CPLANE2, BMP6, TREM2, CYP2T3P, SF3A1, HDLBP, PARP4, PPIAP22, VMA21, TCF3, LRPPRC, SLC38A1, FHIP1B, SPP1, KLHL4, KLK1, RELL1, RC3H2, NRBP1, FNDC9, RGS7BP, ZIK1, DYRK2,
SS18, LRBA, UBFD1, GAPDHP73, AC009302.2, ZNF488, CCDC178, ZSCAN31, PRR5, PIK3CA, CSF2, BIVM-ERCC5, PELO, CIPC, TPD52, PDS5A, ERAP1, ACAD8, PCDHGC4, TP53BP1, TIGD7, RP13-104F24.3, EDN3, USP7, NR1D2,
ACIN1, CAMSAP3, HECTD4, CC2D2A, RP11-20I20.1, PCDHA11, FASTKD5, RAD51L3-RFFL, AC079807.3, FAT1, TMEM74, UQCRBP2, ATRN, CHD4, PRKAR1A, DCLRE1CP1, UTY, CHCHD2P9, KIF26B, ECPAS, LGR4, PCDHGB8P, ZDHHC5, EIF4B, ARHGEF12,
SNAPC4, NAA15, ARHGEF11, CTNNB1, CHRNA4, KPNA4, USP5, LAMB1, PHYHIP, OPA1, GSR, TLK2, PFKFB2, KCND1, AL023806.1, RP1-159M24.1, CDK6, UBR5, IPO7, HNRNPA1P39, FBXO11, CAV2, RP11-229P13.27, FBXO28, CES5AP1,
BLOC1S5-TXNDC5, AHCTF1, OSBPL8, KIF5B, GANAB, TINF2, PIP5K1A, DLL4, PDCD4, TSR1, RP11-358N4.3, EIF2A, ORC5, DDX17, STON2, ARPP19, TRIO, GDI2, LL0XNC01-116E7.1, ZNF664, PLCG1, MTMR4, SERINC3, TPBG, PICALM,
MAT2A, LIFR, RASA1, RCOR1, CSDE1, EIF4G2, AC006486.9, COX6A1P2, PRKCI, ZNF768, GFRA1, ING2, CNTNAP5, MOSMO, HECTD1, PIWIL3, RETSAT, SPINK14, MTCYBP28, ZC3H7B, IQGAP2, RP13-16H11.9, ZNF767P, RP5-849H19.2, UHMK1,
KRTAP9-6, CHD8, TEX15, SLC38A2, SCAND3P1, SLC29A1, XXBAC-B444P24.10, POLR1B, EEF2, PRKD3, PLEKHG4, UNKL, SEC23A, BTAF1, CTD-2501B8.5, NSD1, BTBD18, KDM1A, ZNF670, HNRNPUL1, RP11-959F10.4, RALB, HCN2, NUDT18, LEMD3,
CLEC4D, FREM2, EIF3A, ARHGAP5, BACH1, SF3B1, AP000350.6, ADAM10, SP1, NOP9, NPTN, HIGD2B, WNT10A, TRIM2, RELL2, RBL2, CTDSP2, CLSTN1, KIT, TMEM161BP1, DPP10, HNRNPCP8, GOLGA5, AP001052.1, PTBP3,
CHP1, CLTRN, DIS3, ASH1L, UBQLN1, APP, CTBP1, RGPD3, MSL2, PSMC1P1, ZNF804A, TAS2R19, KIF13A, RPS7P9, CT45A7, RP11-835E18.4, ZNF175, SPTAN1, EEF1G, SCRN3, WASH5P, CTD-2063L20.1, CTB-78O21.1, MARS2, THRAP3,
KRT8P10, WDR47, SFR1, PRR15L, PWWP3B, HUWE1, PRRC2A, SPTBN1, DNM1, GP1BA, RP11-388B24.4, CANX, DYNLT3P1, TMEM179, ANO1, BIRC6, LAMC1, TAS2R20, HNRNPH1, MTOR, SPIN1, ZNF407, CRYZP1, CTPS2, DOCK1
